Kearns-Sayre syndrome
Homo sapiens, Orphanet rare diseases and associated genes

A rare inborn error of metabolism that is characterized by progressive external ophthalmoplegia (PEO), pigmentary retinitis and an onset before the age of 20 years. Common additional features include deafness, cerebellar ataxia and heart block.

Identifier: ORPHA:480
Parent terms: is a Mitochondrial disease with dilated cardiomyopathy; is a Rare syndromic genetic deafness; is a Mitochondrial oxidative phosphorylation disorder due to a large-scale single deletion of mitochondrial DNA; is a Neurometabolic disease; is a Mitochondrial disease with peripheral neuropathy; is a Mitochondrial myopathy; is a Mitochondrial disease with epilepsy; is a Rare genetic neuromuscular disorder with ocular motility/alignment anomaly; is a Rare disorder with progressive generalized retinal disorder as a major feature; is a Syndrome with hypoparathyroidism; is a Rare neuromuscular disorder with ocular motility/alignment anomaly

Associated genes (3):
- MT-ATP8 (mitochondrially encoded ATP synthase 8): candidate gene tested, (not yet assessed)
- RRM2B (ribonucleotide reductase regulatory TP53 inducible subunit M2B): disease-causing germline mutation(s), PMID:21378381
- MT-TL1 (mitochondrially encoded tRNA leucine 1 (UUA/G)): candidate gene tested, (not yet assessed)
